Gene list: TG(22:5(4Z,7Z,10Z,13Z,16Z)/18:3(9Z,12Z,15Z)/20:4(8Z,11Z,14Z,17Z))
Species: Homo sapiens
Database: Harmonizome dataset HMDB Metabolites of Enzymes
Link: http://www.hmdb.ca/metabolites/HMDB55096
Set type: metabolite
Association: protein-metabolite associations by manual literature curation
Measurement: association by literature curation

Genes (34):
- APOA1 (apolipoprotein A1)
- APOA4 (apolipoprotein A4)
- APOA5 (apolipoprotein A5)
- APOB (apolipoprotein B)
- APOC3 (apolipoprotein C3)
- APOE (apolipoprotein E)
- CD36 (CD36 molecule (CD36 blood group))
- CEL (carboxyl ester lipase)
- CES1 (carboxylesterase 1)
- CETP (cholesteryl ester transfer protein)
- CPT1A (carnitine palmitoyltransferase 1A)
- CPT1B (carnitine palmitoyltransferase 1B)
- CPT2 (carnitine palmitoyltransferase 2)
- DGAT1 (diacylglycerol O-acyltransferase 1)
- DGAT2 (diacylglycerol O-acyltransferase 2)
- LIPA (lipase A, lysosomal acid type)
- LIPC (lipase C, hepatic type)
- LIPE (lipase E, hormone sensitive type)
- LIPF (lipase F, gastric type)
- LIPG (lipase G, endothelial type)
- LPL (lipoprotein lipase)
- MGLL (monoglyceride lipase)
- MOGAT1 (monoacylglycerol O-acyltransferase 1)
- MOGAT2 (monoacylglycerol O-acyltransferase 2)
- MOGAT3 (monoacylglycerol O-acyltransferase 3)
- MTTP (microsomal triglyceride transfer protein)
- P4HB (prolyl 4-hydroxylase subunit beta)
- PLB1 (phospholipase B1)
- PNLIP (pancreatic lipase)
- PNLIPRP1 (pancreatic lipase related protein 1)
- PNLIPRP2 (pancreatic lipase related protein 2 (gene/pseudogene))
- PNPLA3 (patatin like domain 3, 1-acylglycerol-3-phosphate O-acyltransferase)
- PNPLA4 (patatin like domain 4, phospholipase and triacylglycerol lipase)
- SLC27A1 (solute carrier family 27 member 1)
